Relations of Homo sapiens NDUFA2 in curated interaction databases, through Pathway Commons

NDUFA2 interacts with ABCB10 (BioGRID) [PMID 22939629]; ABCC2 (BioGRID) [PMID 22939629]; ACAA1 (BioGRID) [PMID 22939629]; ACAD9 (BioGRID) [PMID 22939629, 32877691]; ACSM5 (BioGRID) [PMID 33961781]; APP (BioGRID) [PMID 21832049]; ARMCX2 (BioGRID) [PMID 31536960]; ATP1B1 (BioGRID) [PMID 26344197]; ATP1B3 (BioGRID) [PMID 26344197]; ATP5F1B (BioGRID) [PMID 22939629]; ATP6V0D1 (BioGRID) [PMID 26344197]; AUH (BioGRID) [PMID 32877691]; AURKAIP1 (IntAct/BioGRID) [PMID 29568061]; BSG (BioGRID) [PMID 34709727]; C15orf48 (BioGRID) [PMID 27499296]; C1QBP (BioGRID) [PMID 32877691]; C8orf82 (BioGRID) [PMID 32877691]; CCDC90B (BioGRID) [PMID 32877691]; CDV3 (BioGRID) [PMID 22939629]; CHCHD1 (BioGRID) [PMID 32877691]; CISD1 (BioGRID) [PMID 26344197]; CISD3 (BioGRID) [PMID 27499296]; CLPP (BioGRID) [PMID 31056398, 32628020]; COX14 (IntAct/BioGRID) [PMID 29568061]; COX15 (BioGRID) [PMID 32877691].
NDUFA2 interacts with COX4I1 (BioGRID) [PMID 26344197, 34079125]; CPT1A (BioGRID) [PMID 22939629]; CS (BioGRID) [PMID 32877691]; CUL3 (BioGRID) [PMID 35563538]; DDX28 (BioGRID) [PMID 32877691]; DHX30 (BioGRID) [PMID 22939629]; DNAJA3 (BioGRID) [PMID 33957083]; DNAJC15 (BioGRID) [PMID 33957083]; DNAJC19 (BioGRID) [PMID 33957083]; DNAJC28 (BioGRID) [PMID 33957083]; DNAJC30 (BioGRID) [PMID 33961781]; ECI2 (BioGRID) [PMID 22939629]; ECSIT (BioGRID) [PMID 33961781]; EMP3 (BioGRID) [PMID 33961781]; EXD2 (BioGRID) [PMID 32877691]; FAHD1 (BioGRID) [PMID 33961781]; FAM110D (BioGRID) [PMID 33961781]; FASTKD2 (BioGRID) [PMID 32877691]; FASTKD3 (BioGRID) [PMID 32877691]; FASTKD5 (BioGRID) [PMID 32877691]; FBXO17 (BioGRID) [PMID 26186194, 33961781]; FHIP2B (IntAct) [PMID 34882091]; FN1 (IntAct/BioGRID) [PMID 19738201]; FOXA1 (BioGRID) [PMID 30572598]; GATAD2B (BioGRID) [PMID 22939629].
NDUFA2 interacts with GATD3 (BioGRID) [PMID 32877691]; GFM1 (BioGRID) [PMID 32877691]; GFM2 (BioGRID) [PMID 32877691]; GOLT1B (IntAct/BioGRID) [PMID 26496610]; GRSF1 (BioGRID) [PMID 29395067, 32877691]; HINT2 (BioGRID) [PMID 32877691]; HLA-DRB1 (BioGRID) [PMID 33961781]; HOXA5 (BioGRID) [PMID 33961781]; HOXC9 (BioGRID) [PMID 33961781]; HSCB (IntAct/BioGRID) [PMID 28380382, 33957083]; HSPA1A (BioGRID) [PMID 32687490]; HSPA1B (BioGRID) [PMID 32687490]; HSPA7 (BioGRID) [PMID 32687490]; HSPA9 (BioGRID) [PMID 33957083]; HSPD1 (IntAct/BioGRID) [PMID 29568061]; HTRA2 (IntAct/BioGRID) [PMID 31617661]; ILF3 (BioGRID) [PMID 22939629]; IMMP1L (IntAct/BioGRID) [PMID 31617661]; IMMP2L (IntAct/BioGRID) [PMID 31617661]; INS (BioGRID) [PMID 32457219]; ITGA4 (BioGRID) [PMID 22623428]; LAMTOR3 (BioGRID) [PMID 22939629]; LINC00839 (BioGRID) [PMID 30631154]; LMBR1L (BioGRID) [PMID 31073040]; LONP1 (BioGRID) [PMID 32877691].
NDUFA2 interacts with LRPPRC (BioGRID) [PMID 32877691]; LRRC59 (BioGRID) [PMID 31536960]; MAX (BIND) [PMID 12808131]; MCU (BioGRID) [PMID 32877691]; MCUB (BioGRID) [PMID 32877691]; MCUR1 (BioGRID) [PMID 32877691]; MDH2 (BioGRID) [PMID 32877691]; METTL15 (BioGRID) [PMID 32877691]; METTL17 (BioGRID) [PMID 32877691]; MGST3 (IntAct) [PMID 29568061]; MMGT1 (IntAct/BioGRID) [PMID 26496610]; MRM1 (BioGRID) [PMID 29568061]; MRM2 (BioGRID) [PMID 33961781]; MRPL11 (BioGRID) [PMID 32877691]; MRPL43 (BioGRID) [PMID 22939629]; MRPL58 (BioGRID) [PMID 22939629, 32877691]; MRPS12 (BioGRID) [PMID 32877691]; MRPS26 (BioGRID) [PMID 32877691]; MRRF (BioGRID) [PMID 22939629, 32877691]; MT-ND1 (IntAct) [PMID 19688755]; MT-ND4 (IntAct) [PMID 19688755]; MTCH2 (BioGRID) [PMID 26344197]; MTERF3 (BioGRID) [PMID 32877691]; MTFMT (BioGRID) [PMID 32877691]; MTG1 (BioGRID) [PMID 32877691].
NDUFA2 interacts with MTG2 (BioGRID) [PMID 32877691]; MTIF2 (BioGRID) [PMID 32877691]; MTIF3 (BioGRID) [PMID 32877691]; MTNAP1 (BioGRID) [PMID 32877691]; MTRES1 (BioGRID) [PMID 32877691]; MTRF1 (BioGRID) [PMID 32877691]; MTRF1L (BioGRID) [PMID 32877691]; MTRFR (BioGRID) [PMID 32877691]; MYC (BIND/BioGRID) [PMID 12808131, 35013218]; MYCN (BioGRID) [PMID 35013218]; NABP2 (BioGRID) [PMID 22939629]; NDUFA1 (BioGRID) [PMID 33961781]; NDUFA10 (IntAct) [PMID 19688755]; NDUFA11 (IntAct/BioGRID) [PMID 19688755, 24344204]; NDUFA12 (IntAct/BioGRID) [PMID 19688755, 22939629, 24344204]; NDUFA13 (IntAct/BioGRID) [PMID 19688755, 33961781]; NDUFA4 (IntAct/BioGRID) [PMID 19688755, 27499296]; NDUFA5 (IntAct) [PMID 19688755]; NDUFA6 (IntAct) [PMID 12611891, 19688755]; NDUFA7 (IntAct/BioGRID) [PMID 19688755, 33961781]; NDUFA8 (IntAct/BioGRID) [PMID 19688755, 26186194]; NDUFA9 (IntAct/BioGRID) [PMID 19688755, 24344204, 33961781]; NDUFB10 (IntAct/BioGRID) [PMID 19688755, 31536960]; NDUFB11 (IntAct/BioGRID) [PMID 19688755, 22939629, 28514442, 33961781]; NDUFB3 (IntAct/BioGRID) [PMID 19688755, 33961781].
NDUFA2 interacts with NDUFB5 (IntAct) [PMID 19688755]; NDUFB7 (IntAct/BioGRID) [PMID 19688755, 22939629]; NDUFB8 (IntAct) [PMID 19688755]; NDUFB9 (IntAct/BioGRID) [PMID 19688755, 22939629, 26344197]; NDUFC2 (IntAct/BioGRID) [PMID 19688755, 33961781]; NDUFS1 (IntAct) [PMID 19688755]; NDUFS2 (IntAct) [PMID 19688755]; NDUFS3 (IntAct/BioGRID) [PMID 19688755, 24344204, 26186194, 27499296, 28514442, 33961781]; NDUFS4 (IntAct/BioGRID) [PMID 19688755, 24344204, 26344197, 31536960]; NDUFS5 (IntAct/BioGRID) [PMID 19688755, 24344204]; NDUFS6 (IntAct/BioGRID) [PMID 19688755, 22939629, 28514442, 33961781, 35831314]; NDUFS7 (IntAct/BioGRID) [PMID 19688755, 33961781]; NDUFS8 (IntAct) [PMID 19688755]; NDUFV1 (IntAct/BioGRID) [PMID 19688755, 24344204, 26344197, 35831314]; NDUFV2 (IntAct/BioGRID) [PMID 19688755, 26344197, 31536960, 33961781]; NDUFV3 (IntAct/BioGRID) [PMID 19688755, 33961781]; NGRN (BioGRID) [PMID 32877691]; NSG2 (IntAct/BioGRID) [PMID 21900206]; NT5E (BioGRID) [PMID 22939629]; NUP35 (BioGRID) [PMID 32344865]; OLA1 (BioGRID) [PMID 22939629]; OTC (BioGRID) [PMID 32877691]; PAM16 (BioGRID) [PMID 31536960]; PARL (IntAct/BioGRID) [PMID 31617661]; PCLAF (BioGRID) [PMID 22939629].
NDUFA2 interacts with PDK1 (IntAct/BioGRID) [PMID 29568061]; PHB2 (BioGRID) [PMID 26344197]; PIN4 (BioGRID) [PMID 22939629]; PLA2G2D (BioGRID) [PMID 33961781]; PLEKHA4 (BioGRID) [PMID 31091453]; PML (IntAct/BioGRID) [PMID 28514442, 33961781]; PMPCA (BioGRID) [PMID 32877691]; PMPCB (BioGRID) [PMID 32877691]; RBM27 (BioGRID) [PMID 22939629]; RFX5 (BioGRID) [PMID 22939629]; RHOG (BioGRID) [PMID 31871319]; RPL38 (BioGRID) [PMID 22939629]; RPUSD3 (BioGRID) [PMID 32877691]; RPUSD4 (BioGRID) [PMID 32877691]; SBDS (BioGRID) [PMID 22939629]; SDHA (BioGRID) [PMID 26344197]; SDHB (BioGRID) [PMID 26344197]; SLIRP (BioGRID) [PMID 32877691]; SNRPC (BioGRID) [PMID 22939629]; SNX3 (BioGRID) [PMID 22939629]; SPR (BioGRID) [PMID 22939629]; SPRY2 (BioGRID) [PMID 33961781]; SSBP1 (BioGRID) [PMID 32877691]; SUGP1 (BioGRID) [PMID 22939629]; SURF1 (BioGRID) [PMID 32877691].
NDUFA2 interacts with TACO1 (BioGRID) [PMID 32877691]; TAF1 (BIND) [PMID 12808131]; TBL2 (BioGRID) [PMID 22939629, 31536960]; TBRG4 (BioGRID) [PMID 32877691]; TECTB (BioGRID) [PMID 33961781]; TEFM (BioGRID) [PMID 32877691]; TENT5B (BioGRID) [PMID 33961781]; TFAM (BioGRID) [PMID 32877691]; TIMM44 (BioGRID) [PMID 22939629]; TMEM70 (BioGRID) [PMID 32877691]; TOMM40 (BioGRID) [PMID 26344197]; TRMO (BioGRID) [PMID 33961781]; TRMT61B (IntAct/BioGRID) [PMID 29568061]; TRUB2 (BioGRID) [PMID 32877691]; TSFM (BioGRID) [PMID 32877691]; TUFM (BioGRID) [PMID 32877691]; UBE2I (BioGRID) [PMID 22939629]; UBE4B (BioGRID) [PMID 22939629]; UBL4A (BioGRID) [PMID 22939629]; UQCRQ (BioGRID) [PMID 22939629]; VAPA (IntAct/BioGRID) [PMID 26344197, 26496610]; VCAM1 (IntAct) [PMID 22623428]; VWA8 (BioGRID) [PMID 32877691]; WFS1 (BioGRID) [PMID 31536960]; WNT10B (BioGRID) [PMID 33961781].
NDUFA2 interacts with WNT9B (IntAct/BioGRID) [PMID 26186194, 28514442, 33961781]; ZC3H11A (BioGRID) [PMID 22939629]; ZFP41 (BioGRID) [PMID 26186194]; ZRANB1 (BioGRID) [PMID 35944360].
NDUFA2 is affected by FAD (IntAct) [PMID 14681455, 16756485, 16828051, 24344204, 30030361]; FMN(3-) (IntAct) [PMID 14681455, 16756485, 16828051, 24344204, 30030361]; Fe2S2 iron-sulfur cluster (IntAct) [PMID 14681455, 16756485, 16828051, 24344204, 30030361]; Fe4S4 iron-sulfur cluster (IntAct) [PMID 14681455, 16756485, 16828051, 24344204, 30030361]; iron-sulfur cluster (IntAct) [PMID 14681455, 16756485, 16828051, 24344204, 30030361].
NDUFA2 is in a complex with MT-ND1 (IntAct/CORUM) [PMID 12611891, 12941961, 14681455, 16756485, 16828051, 24344204 and 1 more]; MT-ND2 (IntAct/CORUM) [PMID 12611891, 14681455, 16756485, 16828051, 24344204, 30030361]; MT-ND3 (IntAct/CORUM) [PMID 12611891, 14681455, 16756485, 16828051, 24344204, 30030361]; MT-ND4 (IntAct) [PMID 14681455, 16756485, 16828051, 24344204, 30030361]; MT-ND4L (IntAct/CORUM) [PMID 12611891, 14681455, 16756485, 16828051, 24344204, 30030361]; MT-ND5 (IntAct/CORUM) [PMID 12611891, 14681455, 16756485, 16828051, 24344204, 30030361]; MT-ND6 (IntAct/CORUM) [PMID 12611891, 14681455, 16756485, 16828051, 24344204, 30030361]; NDUFA1 (IntAct/CORUM) [PMID 12611891, 14681455, 16756485, 16828051, 24344204, 30030361]; NDUFA10 (IntAct/CORUM) [PMID 12611891, 14681455, 16756485, 16828051, 24344204, 30030361]; NDUFA11 (IntAct/CORUM) [PMID 12611891, 14681455, 15317750, 16756485, 16828051, 24344204 and 1 more]; NDUFA12 (IntAct/CORUM) [PMID 12611891, 14681455, 15317750, 16756485, 16828051, 24344204 and 1 more]; NDUFA13 (IntAct/CORUM) [PMID 12611891, 14681455, 15317750, 16756485, 16828051, 24344204 and 1 more]; NDUFA3 (IntAct/CORUM) [PMID 12611891, 14681455, 16756485, 16828051, 24344204, 30030361]; NDUFA4 (CORUM) [PMID 12611891]; NDUFA5 (IntAct/CORUM) [PMID 12611891, 14681455, 15317750, 16756485, 16828051, 24344204 and 1 more]; NDUFA6 (IntAct/CORUM) [PMID 12611891, 12941961, 14681455, 16756485, 16828051, 24344204 and 1 more]; NDUFA7 (IntAct/CORUM) [PMID 12611891, 14681455, 15317750, 16756485, 16828051, 24344204 and 1 more]; NDUFA8 (IntAct/CORUM) [PMID 12611891, 14681455, 16756485, 16828051, 24344204, 30030361]; NDUFA9 (IntAct/CORUM) [PMID 12611891, 12941961, 14681455, 16756485, 16828051, 24344204 and 1 more]; NDUFAB1 (IntAct/CORUM) [PMID 12611891, 14681455, 16756485, 16828051, 24344204, 30030361]; NDUFB1 (IntAct/CORUM) [PMID 12611891, 14681455, 16756485, 16828051, 24344204, 30030361]; NDUFB10 (IntAct/CORUM) [PMID 12611891, 14681455, 16756485, 16828051, 24344204, 30030361]; NDUFB11 (IntAct/CORUM) [PMID 12611891, 14681455, 16756485, 16828051, 24344204, 30030361]; NDUFB2 (IntAct/CORUM) [PMID 12611891, 14681455, 16756485, 16828051, 24344204, 30030361]; NDUFB3 (IntAct/CORUM) [PMID 12611891, 14681455, 16756485, 16828051, 24344204, 30030361].
NDUFA2 is in a complex with NDUFB4 (IntAct/CORUM) [PMID 12611891, 14681455, 16756485, 16828051, 24344204, 30030361]; NDUFB5 (IntAct/CORUM) [PMID 12611891, 14681455, 16756485, 16828051, 24344204, 30030361]; NDUFB6 (IntAct/CORUM) [PMID 12611891, 12941961, 14681455, 16756485, 16828051, 24344204 and 1 more]; NDUFB7 (IntAct/CORUM) [PMID 12611891, 14681455, 16756485, 16828051, 24344204, 30030361]; NDUFB8 (IntAct/CORUM) [PMID 12611891, 14681455, 16756485, 16828051, 24344204, 30030361]; NDUFB9 (IntAct/CORUM) [PMID 12611891, 14681455, 16756485, 16828051, 24344204, 30030361]; NDUFC1 (IntAct/CORUM) [PMID 12611891, 14681455, 16756485, 16828051, 24344204, 30030361]; NDUFC2 (IntAct/CORUM) [PMID 12611891, 14681455, 16756485, 16828051, 24344204, 30030361]; NDUFS1 (IntAct/CORUM) [PMID 12611891, 14681455, 15317750, 16756485, 16828051, 24344204 and 1 more]; NDUFS2 (IntAct/CORUM) [PMID 12611891, 12941961, 14681455, 15317750, 16756485, 16828051 and 2 more]; NDUFS3 (IntAct/CORUM) [PMID 12611891, 12941961, 14681455, 15317750, 16756485, 16828051 and 2 more]; NDUFS4 (IntAct/CORUM) [PMID 12611891, 12941961, 14681455, 15317750, 16756485, 16828051 and 2 more]; NDUFS5 (IntAct/CORUM) [PMID 12611891, 12941961, 14681455, 16756485, 16828051, 24344204 and 1 more]; NDUFS6 (IntAct/CORUM) [PMID 12611891, 14681455, 15317750, 16756485, 16828051, 24344204 and 1 more]; NDUFS7 (IntAct/CORUM) [PMID 12611891, 12941961, 14681455, 15317750, 16756485, 16828051 and 2 more]; NDUFS8 (IntAct/CORUM) [PMID 12611891, 14681455, 15317750, 16756485, 16828051, 24344204 and 1 more]; NDUFV1 (IntAct/CORUM) [PMID 12611891, 14681455, 15317750, 16756485, 16828051, 24344204 and 1 more]; NDUFV2 (IntAct/CORUM) [PMID 12611891, 12941961, 14681455, 15317750, 16756485, 16828051 and 2 more]; NDUFV3 (IntAct/CORUM) [PMID 12611891, 14681455, 15317750, 16756485, 16828051, 24344204 and 1 more].